Organism: Sus scrofa
Source: Gene Ontology annotations
Aspect: cellular component
Evidence codes: IBA biological aspect of ancestor; IEA electronic annotation

Genes annotated directly (5):
- PSMD10 (proteasome 26S subunit, non-ATPase 10): colocalizes with, IEA
- PSMD9 (proteasome 26S subunit, non-ATPase 9): colocalizes with, IBA; IEA
- PSMD1 (proteasome 26S subunit, non-ATPase 1): part of, IBA; IEA
- PSMD2 (proteasome 26S subunit ubiquitin receptor, non-ATPase 2): part of, IBA; IEA
- PSMD5 (proteasome 26S subunit, non-ATPase 5): colocalizes with, IEA

Genes annotated directly: part of, IBA (5):
PSMC3, PSMC2, PSMC1, PSMC4, PSMD4

GO term: proteasome regulatory particle, base subcomplex
The subcomplex of the proteasome regulatory particle that directly associates with the proteasome core complex.
Identifier: GO:0008540
Parent terms: is a protein-containing complex; part of proteasome regulatory particle
